B2 bradykinin receptor (BDKRB2)
Therapeutic Target Database, successful target

Gene: BDKRB2
Synonyms: Bradykinin B2 receptor; BKR2; BK-2 receptor; BK B(2) receptor; B2R
Class: GPCR rhodopsin
Function: It is associated with G proteins that activate a phosphatidylinositol-calcium second messenger system. Receptor for bradykinin.

Drugs by highest clinical status
Approved: Icatibant (antagonist)
Phase 2: Fasitibant chloride (antagonist); DELTIBANT (modulator); Anatibant (antagonist); DM199
Phase 1: BRADYKININ (inhibitor)
Discontinued in Phase 2: NPC-567 (inhibitor); Labradimil (agonist)
Terminated: NPC-17731 (antagonist); JSM-10292 (antagonist); CP-0597 (antagonist); FR-172357 (antagonist); FR-173657 (inhibitor)
Investigative: [Leu8,des-Arg9]bradykinin (agonist); (D)Arg-Arg-Pro-Hyp-Gly-Thi-Cys-(D)Phe-Phe-Cys-Arg (inhibitor); NPC-349 (antagonist); bradyzide (antagonist); PMID12812482C11 (antagonist); (D)Arg-Arg-Pro-Hyp-Gly-Thi-Ser-(D)Tic-Tic-Arg (inhibitor); Met-Lys-bradykinin (agonist); FR167344 (antagonist); T-kinin (agonist); kallidin (agonist); [des-Arg9]bradykinin (agonist); FR191413 (agonist); Breceptin (modulator); Quinapril analogue (inhibitor); [Sar,D-Phe8,des-Arg9]bradykinin (agonist); (D)Arg-Arg-Pro-Hyp-Gly-Thi-Ser-(D)Tic-Aoc-Arg (inhibitor); LF-160335 (modulator); chroman 28 (antagonist); FR190997 (agonist); (D)Arg-Arg-Pro-Hyp-Gly-Phe-Ser-(d)Phe-Phe-Arg (inhibitor); WIN 64338 (antagonist); PMID12723943C12 (antagonist); PS020990 (antagonist); H-DArg-Arg-Pro-Hyp-Gly-Igl-Ser-D-BT-OH(JMV1638) (inhibitor); H-Lys-Arg-Pro-Hyp-Gly-Thi-Ser-D-BT-OH(JMV1669) (inhibitor); H-Lys-Arg-Pro-Hyp-Gly-Igl-Ser-D-BT-OH(JMV1645) (inhibitor); JMV1431 (antagonist)
